Disease: macrocytic anemia
Species: Xenopus tropicalis
Database: Alliance of Genome Resources disease annotations
Description: An anemia that is characterized by the production of abnormally large red blood cells and mean corpuscular volume (MCV) (more than 100 fL).
Identifier: DOID:2361
Synonyms: macrocytic anaemia; macrocytic anemias
Parent terms: is a anemia
Child terms with annotated genes: chromosome 5q deletion syndrome (2); overhydrated hereditary stomatocytosis (1); megaloblastic anemia (11)
Evidence codes: IEA electronic annotation

Associated genes (1):
- kit (KIT proto-oncogene receptor tyrosine kinase): implicated via orthology, IEA based on Kit (Mmu)

Further genes annotated to more specific terms (14):
amn cblif dhfr LOC100489252 LOC101734132 mthfd1 mtrr rhag rps14 slc19a1 slc19a2 slc19a3.3 slc19a3.4 tcn2
